Levobupivacaine Action Pathway
Rattus norvegicus, PathWhiz, Enrichment Map gene sets

Identifier: PW000403
Note: members projected from human orthologs

Genes (27):
- Slc6a3 (solute carrier family 6 member 3)
- Drd1 (dopamine receptor D1)
- Kcnd2 (potassium voltage-gated channel subfamily D member 2)
- Htr1a (5-hydroxytryptamine receptor 1A)
- Adra1a (adrenoceptor alpha 1A)
- Grin1 (glutamate ionotropic receptor NMDA type subunit 1)
- Scn1b (sodium voltage-gated channel beta subunit 1)
- Oprm1 (opioid receptor, mu 1)
- Grin2a (glutamate ionotropic receptor NMDA type subunit 2A)
- Cacna2d2 (calcium voltage-gated channel auxiliary subunit alpha2delta 2)
- Slc6a4 (solute carrier family 6 member 4)
- Slc6a2 (solute carrier family 6 member 2)
- Chrna4 (cholinergic receptor nicotinic alpha 4 subunit)
- Atp1b2 (ATPase Na+/K+ transporting subunit beta 2)
- Atp1a2 (ATPase Na+/K+ transporting subunit alpha 2)
- Atp1b3 (ATPase Na+/K+ transporting subunit beta 3)
- Scn10a (sodium voltage-gated channel alpha subunit 10)
- Fxyd2 (FXYD domain-containing ion transport regulator 2)
- Atp1a3 (ATPase Na+/K+ transporting subunit alpha 3)
- Atp1b1 (ATPase Na+/K+ transporting subunit beta 1)
- Cacna1a (calcium voltage-gated channel subunit alpha1 A)
- Pcsk2 (proprotein convertase subtilisin/kexin type 2)
- Atp1a1 (ATPase Na+/K+ transporting subunit alpha 1)
- Pomc (proopiomelanocortin)
- Cacnb1 (calcium voltage-gated channel auxiliary subunit beta 1)
- Atp1a4 (ATPase Na+/K+ transporting subunit alpha 4)
- Chrnb2 (cholinergic receptor nicotinic beta 2 subunit)
